Organism: Rattus norvegicus
Source: Alliance of Genome Resources disease annotations
Evidence codes: IEA electronic annotation

Associated genes (2):
- Hpse2 (heparanase 2 (inactive)): implicated via orthology, IEA based on HPSE2 (Hsa), Hpse2 (Mmu)
- Lrig2 (leucine-rich repeats and immunoglobulin-like domains 2): implicated via orthology, IEA based on LRIG2 (Hsa)

Disease: urofacial syndrome
A syndrome that is characterized by inverted facial expressions in association with a severe and early-onset form of dysfunctional urinary voiding.
Identifier: DOID:0050816
Synonyms: hydronephrosis-inverted smile; hydronephrosis with peculiar facial expression; Inverted smile and occult neuropathic bladder; inverted smile-neurogenic bladder; Ochoa syndrome; partial facial palsy with urinary abnormalities
Parent terms: is a autosomal recessive disease; is a urinary system disease; is a syndrome; is a Facies
